Organism: Homo sapiens
Source: Harmonizome dataset COMPARTMENTS Curated Protein Localization Evidence Scores
Set type: cellular component
Association: protein-cellular component associations by integrating evidence from manual literature curation
Measurement: association by literature curation

Genes (7):
XRCC3, XRCC2, SFR1, RAD51D, RAD51C, RAD51B, SWI5

Gene list: dna recombinase mediator complex
A protein complex containing accessory proteins which bind a recombinase (e.g. Rad51) and bind single-stranded DNA (ssDNA), and promote nucleation of the recombinase onto ssDNA. (Gene Ontology, GO_0033061)
